Organism: Candida albicans SC5314
Source: Gene Ontology annotations
Aspect: biological process
Evidence codes: IEA electronic annotation

Genes annotated directly (1):
- IQG1 (Iqg1p): acts upstream of or within, IEA

GO term: actomyosin contractile ring assembly actin filament bundle convergence
A process of actin filament bundle distribution that occurs in the context of assembling an actomyosin contractile ring during cytokinesis, and that results in the compaction of actin filaments into a tight ring.
Identifier: GO:0071520
Synonyms: actin filament bundle convergence involved in cytokinetic actomyosin contractile ring assembly
Parent terms: is a actin filament bundle convergence; is a actomyosin contractile ring assembly actin filament organization
